# metabolic acidosis

Organism: Mus musculus
Source: Mouse Genome Informatics, Mammalian Phenotype annotations of single-gene genotypes

decreased pH and bicarbonate concentration in tissues and/or body fluids caused when the body produces too much acid or when the kidneys are not removing enough acid from the body, as in diarrhea or in kidney disease

Genes whose perturbation gives this phenotype (11):
- Ca2 (carbonic anhydrase 2): Car2<tm1(KOMP)Vlcg>/Car2<tm1(KOMP)Vlcg> PMID:25143453
- Wnk4 (WNK lysine deficient protein kinase 4): Wnk4<em1Cjc>/Wnk4<em1Cjc> PMID:30765526
- Ren1 (renin 1 structural): Ren1<tm1Tkh>/Ren1<tm1Tkh> PMID:15563565
- Klhl3 (kelch-like 3): Klhl3<tm1.1Esoh>/Klhl3<tm1.1Esoh> PMID:24821705; Klhl3<tm1.1Esoh>/Klhl3<+> PMID:24821705; Klhl3<tm1.1Slin>/Klhl3<+> PMID:30148674; 1 more
- Cul3 (cullin 3): Cul3<tm1.1Arte>/Cul3<+> PMID:26286618
- Slc12a1 (solute carrier family 12, member 1): Slc12a1<tm1Tkh>/Slc12a1<tm1Tkh> PMID:10779555
- Slc4a4 (solute carrier family 4 (anion exchanger), member 4): Slc4a4<tm1Ges>/Slc4a4<tm1Ges> PMID:26224717; Slc4a4<tm1Ges>/Slc4a4<+> PMID:26224717; Slc4a4<tm1.1Slin>/Slc4a4<tm1.1Slin> PMID:21228764
- Kcnj1 (potassium inwardly-rectifying channel, subfamily J, member 1): Kcnj1<tm1Ges>/Kcnj1<tm1Ges> PMID:12122007
- Slc4a1 (solute carrier family 4 (anion exchanger), member 1): Slc4a1<tm1Llp>/Slc4a1<tm1Llp> PMID:17409310
- Nos1 (nitric oxide synthase 1, neuronal): Nos1<tm1Plh>/Nos1<tm1Plh> PMID:10966931
- Sod2 (superoxide dismutase 2, mitochondrial): Sod2<tm1Cje>/Sod2<tm1Cje> PMID:7493016; Sod2<tm1Cje>/Sod2<tm1Cje> PMID:11677043

Further genes annotated to more specific terms (2):
Hacd2, mt-Nd6

Identifier: MP:0012551
Parent terms: is a acidosis
Child terms with annotated genes: lactic acidosis (2)
